# SRP-dependent cotranslational protein targeting to membrane, signal sequence recognition

Organism: Saccharomyces cerevisiae S288C
Source: Gene Ontology annotations
Aspect: biological process
Evidence codes: IBA biological aspect of ancestor; IEA electronic annotation; IMP mutant phenotype; NAS non-traceable author statement

The process in which SRP binds to the signal peptide in a nascent protein, causing protein elongation to pause, during cotranslational membrane targeting.

Genes annotated directly (9):
- SCR1 (ncRNA): involved in, IEA
- SEC65 (RNA-binding signal recognition particle subunit SEC65): involved in, IMP PMID:1313947; NAS PMID:7925282; IBA
- SRP101 (signal recognition particle receptor subunit alpha): involved in, NAS PMID:9679135
- SRP102 (Signal recognition particle receptor subunit beta): involved in, NAS PMID:9679135
- SRP14 (RNA-binding signal recognition particle subunit SRP14): involved in, NAS PMID:7925282
- SRP21 (signal recognition particle subunit SRP21): involved in, NAS PMID:7925282
- SRP54 (RNA-binding signal recognition particle subunit SRP54): involved in, NAS PMID:7925282
- SRP68 (signal recognition particle subunit SRP68): involved in, NAS PMID:7925282
- SRP72 (signal recognition particle subunit SRP72): involved in, NAS PMID:7925282

Complexes and other annotated entities (2):
- Signal recognition particle receptor complex: involved in, NAS PMID:9679135
- Signal recognition particle: involved in, NAS PMID:7925282

Identifier: GO:0006617
Synonyms: signal sequence recognition during SRP-dependent cotranslational protein targeting to membrane; SRP-dependent cotranslational membrane targeting, signal sequence recognition; SRP-dependent cotranslational protein-membrane targeting, signal sequence recognition
Parent terms: is a protein-containing complex assembly; part of SRP-dependent cotranslational protein targeting to membrane
